# Joubert syndrome 8

Organism: Rattus norvegicus
Source: Alliance of Genome Resources disease annotations
Evidence codes: IEA electronic annotation

A Joubert syndrome that has material basis in mutation in the ARL13B gene on chromosome 3q11.1-q11.2.

Associated genes (1):
- Arl13b (ARF like GTPase 13B): implicated via orthology, IEA based on ARL13B (Hsa), arl13b (Dre)

Identifier: DOID:0111003
Synonyms: ARL13B-RELATED CONDITION; JBTS8
Parent terms: is a Joubert syndrome; is a Hereditary Eye Diseases
